Transcription factor: PAX9 (paired box 9)
Species: Homo sapiens
Database: ChEA3 tissue library, hematopoietic
Content: genes co-expressed with the factor in samples of this tissue

Co-expressed genes (300):
CDC25C, AC068831.17, TLX3, MTND4P6, RP1-228P16.1, TLCD4, RHAG, HMMR, LDLRAP1, TERF1P2, DLGAP5, H4C7, RP4-607J2.1, CTSLP8, DHFRP2, CTSLP6, RP11-359H18.2, EPCAM, AC009491.1, FECH, NCAPH, GYPB, ALAD, PHB1P2, CBLL1,
CDCA2, RP4-799P18.5, RP11-134G8.2, ADD2, TRIM53BP, GYPA, ATP1B2, RP11-753E22.2, XK, SLC22A23, HAUS4P1, CMAS, SPTA1, RHCE, PRDX2, PKLR, AHSP, ZNF280A, GATA5, CPOX, CNOT7P2, ATP5F1AP3, HCN3, ZNF324B, ZNF805,
MINPP1, EIF2AK1, FOXD4L1, ELK2AP, HBD, IGLV3-4, MEIOSIN, ACTG1P3, CD36, RP11-677O4.4, AC004870.5, SNX18P14, IGLCOR22-2, HNRNPABP1, CTSLP1, TFRC, MAPKAPK5P1, ABCB10, RP11-259P6.3, CTB-60B18.22, PCMTD1P1, MBOAT2, CDC27, TUBA3C, MIMS2,
AC064850.4, OR4F16, OR4F29, RAC1P9, H2AC25, C1QBPP1, KEL, TRBV6-6, SLC25A15P3, TFDP1, POMGNT2, UBAC1, NCEH1, HEMGN, DNAJA4, SPESP1, ACTR3BP3, AMMECR1, MYL4, ZFPM1, HMBS, RP11-702C7.2, OPN1MW3, HINT3, RILP,
RP11-214K3.25, KCNK16, HES6, TOMM22P5, NUP37, ATP5IF1, RP11-598P20.3, CYP2G2P, CTC1, RP11-536P16.5, FARSBP1, FAM89A, ASS1P5, IFNL4, DDI2, CEACAM18, E2F8, RP11-472I20.6, RP11-451H23.2, CDC42P2, CHAC2, SNRPGP2, ESCO2, RFESD, RACGAP1,
CLCN4, FAT2, GFY, HOOK1, SLC25A21, CT62, SMC2, RP11-707M1.1, EXOC7P1, PES1P1, ALOX12P1, TSPAN17, RNASEH1P1, FAM50B, VN1R42P, RPL12P23, SLC25A37, POMZP3, ARHGEF37, MYO1D, HES7, RP11-9E13.4, EPB42, FHDC1, KIF2C,
ASS1P12, CCNF, STRADB, AC007041.2, H4C5, BLVRB, KLF1, CTB-147C22.3, MYH10, RPL9P32, KCNH2, GCSHP5, METAP2, AC073150.6, JPT2, RP11-63A23.2, ARL6IP1P2, RP11-748H22.1, TRIM10, EPB41, RPL12P34, TRAK2, ANK1, CCNA2, DUX4L45,
OPA1, AC024067.1, TOP2A, YBX2, MTND4LP14, SPRR2F, RUMY2, CIMAP1A, NF1P8, AL513412.1, SPTB, LXN, AC125232.1, IRF6, HBZP1, PRKAR2B, ODC1, RP11-500M8.6, ST13P2, AC092651.1, TFR2, ALAS2, CDK2, RP11-545M17.3, KIF20A,
KLF14, RUMY1, EPOR, PRC1, CTB-54O9.9, KRT13, MTLN, PGLYRP2, AADACL3, RP11-727A23.1, RAB3IL1, OR51A5P, PLEK2, CTC-534B23.1, GLRX5, CH17-478G19.2, RANBP10, CTSE, TMEM247, TMOD1, GMPR, RP11-641C17.1, NEFHP1, TOP1, HK1,
KIF4A, SLC6A8, MTND4LP24, MGAT3, PAQR9, RP11-173A8.2, SLC4A1, ELMO3, FBXO7, SNCA, OR2AT1P, RP11-438L7.3, CHPT1, RNF182, JAZF1, PITHD1, NAT1, RRM2, ERFE, RP11-433B3.1, TAL1, HMGB2, UROS, GSPT1, CAST,
TPX2, RPL32P9, NCAPG, RP13-582O9.6, SOFU1, AC138028.1, MRPS17, PIGQ, SELENBP1, APOBEC3B, STX12, SOX6, RP5-874C20.7, CENPA, C6orf89, DHFR, MXI1, RPL38P1, BCL2L12, A4GALT, RP11-236P24.1, CR1L, ERMAP, RP11-231P20.5, AURKA,
XXBAC-BPG248L24.12, KRTAP5-4, DSCAML1, ARHGEF12, LA16C-60G3.7, CCNB1, PTTG1, CDC42EP4, CA2, RDH14, SFTPC, CDK1, EMX2, CHST2, CTD-2501B8.5, SETSIP, PCGF5, RPL35AP, FAM178B, GDE1, KAT2B, E2F4, AKAP1, BTNL10P, HTATSF1P2
